Gene list: negative regulation of epithelial to mesenchymal transition
Species: Homo sapiens
Database: Harmonizome dataset GO Biological Process Annotations
Description: Any process that decreases the rate, frequency, or extent of epithelial to mesenchymal transition. Epithelial to mesenchymal transition where an epithelial cell loses apical/basolateral polarity, severs intercellular adhesive junctions, degrades basement membrane components and becomes a migratory mesenchymal cell. (Gene Ontology, GO_0010719)
Link: http://amigo.geneontology.org/amigo/term/GO:0010719
Set type: biological process
Association: gene-biological process associations from curated gene annotations
Measurement: association by literature curation

Genes (22):
- EFNA1 (ephrin A1)
- MAD2L2 (mitotic arrest deficient 2 like 2)
- STRAP (serine/threonine kinase receptor associated protein)
- OVOL2 (ovo like zinc finger 2)
- LDLRAD4 (low density lipoprotein receptor class A domain containing 4)
- FOXA1 (forkhead box A1)
- SDHAF2 (succinate dehydrogenase complex assembly factor 2)
- VASN (vasorin)
- SFRP2 (secreted frizzled related protein 2)
- TBX5 (T-box transcription factor 5)
- DACT3 (dishevelled binding antagonist of beta catenin 3)
- NKX2-1 (NK2 homeobox 1)
- DAB2IP (DAB2 interacting protein)
- FUZ (fuzzy planar cell polarity protein)
- PBLD (phenazine biosynthesis like protein domain containing)
- SFRP1 (secreted frizzled related protein 1)
- TGFBR3 (transforming growth factor beta receptor 3)
- PPP2CA (protein phosphatase 2 catalytic subunit alpha)
- SMAD7 (SMAD family member 7)
- FOXA2 (forkhead box A2)
- BMP5 (bone morphogenetic protein 5)
- HPN (hepsin)
